Organism: Homo sapiens
Source: miEAA, miRTarBase mature

microRNAs (1):
- hsa-miR-335-5p

microRNA set: AMY1C
